GO term: GPI anchor biosynthetic process
Species: Candidozyma auris
Database: Gene Ontology annotations
Description: The chemical reactions and pathways resulting in the formation of a glycosylphosphatidylinositol (GPI) anchor that attaches some membrane proteins to the lipid bilayer of the cell membrane. The phosphatidylinositol group is linked via the C-6 hydroxyl residue of inositol to a carbohydrate chain which is itself linked to the protein via an ethanolamine phosphate group, its amino group forming an amide linkage with the C-terminal carboxyl of the protein. Some GPI anchors have variants on this canonical linkage.
Identifier: GO:0006506
Synonyms: glycosylphosphatidylinositol biosynthesis; glycosylphosphatidylinositol biosynthetic process; GPI anchor anabolism; GPI anchor biosynthesis; GPI anchor formation; GPI anchor synthesis
Parent terms: is a GPI anchor metabolic process; is a glycolipid biosynthetic process; is a glycerophospholipid biosynthetic process; part of GPI anchored protein biosynthesis
Aspect: biological process
Evidence codes: IEA electronic annotation

Genes annotated directly: acts upstream of or within, IEA (17):
- CJI97_004393
- CJI97_001207
- CJI97_002109
- CJI97_001193
- CJI97_005404
- B9J08_003111
- CJI97_004291
- CJI97_003978
- CJI97_000894
- B9J08_003971
- CJI97_005116
- CJI97_000738
- CJI97_004139
- CJI97_001925
- CJI97_003441
- B9J08_004004
- CJI97_002506
